Gene list: Messenger ribonucleoprotein complex
Species: Homo sapiens
Database: Enrichr library Jensen COMPARTMENTS
Set type: proteins located in a subcellular compartment
Resource: http://compartments.jensenlab.org/

Genes (291):
NXF1, FXR1, SNHG1, ELAVL4, DDX25, PRM1, SRRM1, TIAL1, TOP3B, THOC2, UPF3A, SF3B4, AKAP4, HNRNPAB, FMR1, SMG9, WDTC1, PTPN21, SRSF7, DEK, PNRC2, ILF2, COX5A, EIF4A3, PCBP2,
GAS5, NRDC, NME1-NME2, PCF11, TBCD, HBZ, MYH13, ACO1, MTAP, DDX19B, CYP3A7, ATXN2, DEFA1B, THOC5, NAB2, BCLAF1, CCAR2, CFI, TMEM63C, RNH1, SORBS3, IGF2BP1, MED10, SMG6, PURA,
SWT1, HNRNPK, DHX34, FXR2, IPPK, DEFA1, ELAVL3, MIR133B, CPEB4, CDHR1, NR1H4, ELAVL2, NGDN, HSA-MIR-22-3P, CYFIP2, DUSP12, NCBP1, NRG2, NUP98, PAIP1, RPS3A, MYH7B, NCBP2, PNN, PCBP1,
RNASEH1, PAIP2B, RAE1, PIWIL2, UBP1, STRAP, SON, UPF1, SF3B2, ALYREF, DYNC1H1, PPEF1, ENY2, MYH14, XPO1, YIPF4, YBX2, IGF2, MYH15, ALB, NXT1, EXOSC9, PRNA, UPF2, HNRNPM,
SMG8, NUP153, EDC3, LSM14B, RANBP2, SAP18, HNRNPA2B1, CPEB1, RRM1, SRSF6, CTIF, AGO1, SNORD22, EIF4E, GCM2, HNRNPA3, PRMT5, EIF4B, CDK11A, MAGOH, PUM3, IWS1, THOC1, THRAP3, SMG1,
BICD2, LSM4, GGN, SRSF2, FAM120A, BICD1, PIN4, NUCLEOLIN, PRPF8, PABPC1, EIF4ENIF1, ASCC3, RNPS1, PSMA6, MID1, PABPN1, ZFP36L1, MCM3AP, BUD13, MVK, PGK2, DDX3X, E2F5, DDX5, PPP4C,
RBM25, SARNP, ZC3H7B, GLE1, RBM4, BCAS2, KCNG1, PSMA1, EEF1A1, STAU2, HNRNPL, SULT1A2, LSM14A, ORC3, YTHDF2, ACTB, DDX39A, QARS, PAIP2, NDUFA9, PATL1, RNASE1, SF3B3, CASC3, SULT1A4,
ZNF326, IREB2, RPS2, RBM14-RBM4, TENT4A, DMPK, ENDOV, OFD1, EIF4A2, HNRNPA1, HSA-MIR-26B-5P, RBM15, SRSF1, DDX46, PURB, LHCGR, NCBP3, PTBP1, TNRC6A, DCP2, NUP214, DDX6, MAGOHB, DHX9, KIF5C,
TIA1, KNL1, EIF4G1, LSM12, PTPN3, ZNF318, SMG5, ZFP36, SRSF3, ZC3H18, DEFA3, ACIN1, NAB1, EIF4A1, SLBP, CDV3, TOB2, NUFIP2, CSDE1, HNRNPD, PRM2, SLF1, RPS20, CNOT1, MEF2D,
EIF4G3, CYFIP1, C1D, DDX39B, SARS1, ELAVL1, GRB7, TRIM3, CHTOP, FAM3C, SYNE1, LRPPRC, AFM, PCID2, PHF5A, ZNF692, ING4, PLAA, CNGB1, SMG7, MCRS1, TSN, MYC, STAU1, LSM1,
HSA-LET-7F-5P, ERI1, TSPAN2, RBM47, UPF3B, ABCC3, SNRPD3, CNOT6, NFX1, NANOS2, EIF4H, MYH8, PIWIL1, ILF3, B4DEV8, RPS28, G3BP1, TRNT1, YBX1, NDUFB8, PRCD, BUD31, YY1, NUFIP1, FAF2,
AICDA, PRMT1, FTL, DUSP10, EXOSC10, RPAP2, SH3BP5, SPIN1, CDK11B, LARP4B, HNRNPUL1, PATL2, HAT1, REXO2, CAPRIN1, EIF4E1B
